# NR2F2 HEPG2 HG19

Organism: Homo sapiens
Source: ChEA3, ENCODE ChIP-seq library
Content: genes bound by the factor in one ENCODE ChIP-seq experiment

Putative targets (135):
CYP7A1, SLC27A5, ERRFI1, MRPL46, FABP1, SLCO1B3, GSTA7P, SLC20A1, ARG1, FGB, SKP2, DCHS1, HAL, PDPK1, FGA, FAM169A, POLD3, IGDCC3, APOC1P1, GLTPD2, B3GNT6, SERPINB9P1, FILIP1L, B4GALT1, WASF3,
LIN54, OPN1SW, CCN2, GSTP1, SCMH1, MRPS11, SLC50A1, RRP7A, SRP14, ADCY10, ANGPTL1, QSOX2, FZD3, ATP11A, LEFTY1, RNF157, ARHGEF28, BDH1, SLC45A4, GPC6, MIR629, TMEM212, TRIM44, VMO1, ALLC,
HSPA4, NR1I3, HGD, ITIH2, LYZ, PFKFB1, PTTG2, LAMB2, ACP4, G0S2, TOMM40L, CCL15, CHRNA4, BCL2A1, PLXNB1, LINC00525, ZNF563, IL1R1, NR2C1, NIBAN1, MIR4437, SEPTIN1, MGAT4A, TRMT13, SAT2,
SLC29A4, SERPINA7, MNX1-AS1, SOAT2, ZNF512B, MAF, SMARCA1, NR0B2, LMBRD2, DUS1L, C3, DNAJB3P, SCARNA27, ZDHHC4, C5, ALDH4A1, CYP3A5, SRI, ARSF, APOF, CCL16, APOA2, LOX, MIR3150B, OR8B8,
ANKRD28, CS, MNX1, ME3, EXOC3L4, MXRA8, NIPAL2, MBL2, ARL8A, KIF21B, MIR4708, CCDC90B, A2M, RAMP1, CCDC38, TRNP1, ZNF367, ZNF710, SERPINE1, ACE2, GPC3, MIR3150A, APOA5, HUS1, FASTKD1,
ASAH2, SASS6, IL13RA1, UTP14C, C8A, H4C3, ACSL5, NR2F6, PHF8, MOGAT3
